# deaminated glutathione amidase activity (GO:0110050)

Organism: Homo sapiens
Source: miEAA, GO Annotations indirect mature

microRNAs (1):
hsa-miR-224-5p
